CCDC71 (Homo sapiens): relations recorded in MSigDB transcription factor motif sets

CCDC71 has its expression controlled by CEBPA; ELK1; FOXO4; GABPA; GABPB2; GTF3A; HNF4A; LEF1; PAX4; PITX2; PPARG; REPIN1; TCF3; YY1.